GO term: mitochondrial ADP transmembrane transport
Species: Dictyostelium discoideum
Database: Gene Ontology annotations
Description: The process in which ADP is transported across a mitochondrial membrane, into or out of the mitochondrion.
Identifier: GO:0140021
Parent terms: is a ADP transport; is a purine-containing compound transmembrane transport; is a nucleotide transmembrane transport
Aspect: biological process
Evidence codes: IEA electronic annotation

Genes annotated directly (1):
- ancA (ADP/ATP translocase): involved in, IEA
